microRNA set: GO0004857 enzyme inhibitor activity
Species: Homo sapiens
Database: miEAA, miRWalk GO mature

microRNAs (54):
hsa-miR-1-3p, hsa-miR-100-5p, hsa-miR-101-3p, hsa-miR-10a-5p, hsa-miR-10b-5p, hsa-miR-124-3p, hsa-miR-125b-5p, hsa-miR-128-3p, hsa-miR-129-5p, hsa-miR-144-3p, hsa-miR-148a-3p, hsa-miR-148b-3p, hsa-miR-149-5p, hsa-miR-16-5p, hsa-miR-17-5p, hsa-miR-181a-5p, hsa-miR-183-5p, hsa-miR-186-5p, hsa-miR-192-5p, hsa-miR-19b-3p, hsa-miR-215-5p, hsa-miR-23b-3p, hsa-miR-24-3p, hsa-miR-26b-5p, hsa-miR-27b-3p,
hsa-miR-30a-5p, hsa-miR-30b-5p, hsa-miR-30c-5p, hsa-miR-324-3p, hsa-miR-326, hsa-miR-335-5p, hsa-miR-340-5p, hsa-miR-34a-5p, hsa-miR-34b-3p, hsa-miR-34c-5p, hsa-miR-361-5p, hsa-miR-373-3p, hsa-miR-378a-3p, hsa-miR-421, hsa-miR-449a, hsa-miR-484, hsa-miR-520b-3p, hsa-miR-520e-3p, hsa-miR-548b-3p, hsa-miR-615-3p, hsa-miR-652-3p, hsa-miR-7-5p, hsa-miR-760, hsa-miR-877-3p, hsa-miR-92a-3p,
hsa-miR-93-3p, hsa-miR-93-5p, hsa-miR-96-5p, hsa-miR-98-5p
